# negative regulation of inclusion body assembly

Organism: Homo sapiens
Source: miEAA, miRPathDB GO Biological process mature

microRNAs (2):
- hsa-miR-34a-5p
- hsa-miR-6788-3p
